Cell type: Chronically activated CD8+ T cell, Brain
Species: Homo sapiens
Database: CellMarker 2.0
Papers: Multiplexed imaging of immune cells in staged multiple sclerosis lesions by mass cytometry. eLife 2019 (PMID 31368890)
Tissue: Brain
Condition: normal

Marker genes (5):
- CD3: experiment (PMID 31368890)
- CD38 (CD38 molecule): experiment (PMID 31368890)
- CD8A (CD8 subunit alpha): reported as CD8; experiment (PMID 31368890)
- HLA: experiment (PMID 31368890)
- PTPRC (protein tyrosine phosphatase receptor type C): reported as CD45; experiment (PMID 31368890)
